Organism: Mus musculus
Source: miEAA, miRTarBase mature

microRNAs (3):
mmu-miR-19b-3p, mmu-miR-223-3p, mmu-miR-301b-3p

microRNA set: Ube3b
